Organism: Saccharomyces cerevisiae S288C
Source: Gene Ontology annotations
Aspect: biological process
Evidence codes: IEA electronic annotation

Genes annotated directly (2):
- ACC1 (acetyl-CoA carboxylase ACC1): involved in, IEA
- HFA1 (acetyl-CoA carboxylase HFA1): involved in, IEA

GO term: malonyl-CoA biosynthetic process
The chemical reactions and pathways resulting in the formation of malonyl-CoA, the S-malonyl derivative of coenzyme A.
Identifier: GO:2001295
Synonyms: malonyl-CoA anabolism; malonyl-CoA biosynthesis; malonyl-CoA formation; malonyl-CoA synthesis
Parent terms: is a acyl-CoA biosynthetic process; is a malonyl-CoA metabolic process
